Set: Dual specificity phosphatase, subgroup, catalytic domain
Species: Homo sapiens
Database: Harmonizome dataset InterPro Predicted Protein Domain Annotations
Link: https://www.ebi.ac.uk/interpro/entry/IPR020422
Set type: protein domain
Association: protein-protein domain associations by sequence similarity to domain signatures
Measurement: association by computational motif search

Genes (31):
- DUSP28 (dual specificity phosphatase 28)
- DUSP15 (dual specificity phosphatase 15)
- DUSP1 (dual specificity phosphatase 1)
- DUSP12 (dual specificity phosphatase 12)
- SSH3 (slingshot protein phosphatase 3)
- CDC14B (cell division cycle 14B)
- STYXL2 (serine/threonine/tyrosine interacting like 2)
- DUSP3 (dual specificity phosphatase 3)
- DUSP19 (dual specificity phosphatase 19)
- DUSP26 (dual specificity phosphatase 26)
- DUSP29 (dual specificity phosphatase 29)
- DUSP6 (dual specificity phosphatase 6)
- DUSP22 (dual specificity phosphatase 22)
- DUSP13B (dual specificity phosphatase 13B)
- DUSP10 (dual specificity phosphatase 10)
- DUSP7 (dual specificity phosphatase 7)
- DUSP18 (dual specificity phosphatase 18)
- DUSP5 (dual specificity phosphatase 5)
- DUSP2 (dual specificity phosphatase 2)
- STYXL1 (serine/threonine/tyrosine interacting like 1)
- DUSP9 (dual specificity phosphatase 9)
- DUSP16 (dual specificity phosphatase 16)
- DUSP8 (dual specificity phosphatase 8)
- SSH1 (slingshot protein phosphatase 1)
- DUSP4 (dual specificity phosphatase 4)
- CDC14A (cell division cycle 14A)
- EPM2A (EPM2A glucan phosphatase, laforin)
- DUSP21 (dual specificity phosphatase 21)
- DUSP14 (dual specificity phosphatase 14)
- SSH2 (slingshot protein phosphatase 2)
- STYX (serine/threonine/tyrosine interacting protein)
